Organism: Homo sapiens
Source: Enrichr library Rummagene signatures
Set type: gene sets mined from supplementary tables of open-access papers
Resource: https://rummagene.com/

Labelled down (32):
- B3GNT5 (UDP-GlcNAc:betaGal beta-1,3-N-acetylglucosaminyltransferase 5)
- BNIP3 (BCL2 interacting protein 3)
- CCN1 (cellular communication network factor 1)
- CCND1 (cyclin D1)
- CD55 (CD55 molecule (Cromer blood group))
- CSK (C-terminal Src kinase)
- EFHD2 (EF-hand domain family member D2)
- FOXK2 (forkhead box K2)
- GLUD1 (glutamate dehydrogenase 1)
- GLUD2 (glutamate dehydrogenase 2)
- HIF1A (hypoxia inducible factor 1 subunit alpha)
- IGFBP3 (insulin like growth factor binding protein 3)
- ILDR2 (immunoglobulin like domain containing receptor 2)
- JAG1 (jagged canonical Notch ligand 1)
- KCMF1 (potassium channel modulatory factor 1)
- KIF5B (kinesin family member 5B)
- MRGBP (MRG domain binding protein)
- NCS1 (neuronal calcium sensor 1)
- NFATC2 (nuclear factor of activated T cells 2)
- NOTCH1 (notch receptor 1)
- NXN (nucleoredoxin)
- PCGF5 (polycomb group ring finger 5)
- PRKAG2 (protein kinase AMP-activated non-catalytic subunit gamma 2)
- PRKAR2A (protein kinase cAMP-dependent type II regulatory subunit alpha)
- PTPRF (protein tyrosine phosphatase receptor type F)
- RAPGEF1 (Rap guanine nucleotide exchange factor 1)
- RND3 (Rho family GTPase 3)
- SDC4 (syndecan 4)
- TBC1D9 (TBC1 domain family member 9)
- TMEM158 (transmembrane protein 158)
- TUBB6 (tubulin beta 6 class V)
- VEGFA (vascular endothelial growth factor A)

Gene set: PMC10319845-mmc5.xlsx-231 EZH2 Pos siRA siRB-EZH2 siRelA Down siRelB Down
Study: PMC10319845
